Mosaic variegated aneuploidy syndrome
Homo sapiens, Enrichr library Rare Diseases AutoRIF ARCHS4 Predictions

Set type: genes associated with a disease
Resource: https://amp.pharm.mssm.edu/geneshot/

Genes (200):
HASPIN, UBA2, BUB1, CDC6, NAA50, PARP1, QSER1, CCT4, PHGDH, SUPT16H, RRAS2, TSR1, NLGN4X, KIF15, HMMR, CDCA2, RFC3, ERCC6L, LMNB2, PSRC1, WDHD1, PAICS, KIF4A, BUB1B, EXO1,
ZSCAN10, CEP85, FBXO5, LARP1, CDK1, XRCC6, MKI67, TOP2A, L1TD1, DLGAP5, FXR1, SHCBP1, TICRR, MSH2, KIF14, SAE1, MELK, AURKB, TERF1, CCNB2, G3BP1, SYNCRIP, POLR3G, POLA1, DSCC1,
SERBP1, NSD2, ICMT, NCAPD2, IGF2BP3, C13orf42, RBPMS2, LDHB, WWC2, NCAPG, HEATR1, ILF3, UBE2C, PLK1, BLM, ASPM, GPC4, KPNB1, NPM1, USO1, NCAPH, FANCI, ECT2, KIF23, PFAS,
FZD7, PSIP1, CAD, INCENP, TUBA1B, PRC1, TTK, LARS1, LIN28A, HNRNPU, KIF22, NONO, PODXL, KIFC1, SEPHS1, CCT3, PSAT1, DEPDC1B, ESPL1, CKAP2, VRTN, CLDN6, SALL2, RAD51AP1, KIF20A,
IPO7, UBFD1, XRCC5, RFWD3, PGAM1, KIF11, CENPF, GINS1, SLC16A1, NUCKS1, CDCA8, TEAD1, BIRC5, MCM3, HSP90AB1, NUF2, SMC4, CCNB1, CENPU, KIF18A, POU5F1, LRRN1, GOT2, SEMA6A, TEAD2,
HNRNPA1, HNRNPA2B1, RCC2, CDC25A, RCOR2, ARHGAP11A, IPO5, RACGAP1, KIF2C, DEPDC1, DHFR, CCNA2, SMARCC1, CECR2, KPNA2, MCM7, VCL, AASS, LOC102724560, HJURP, CIP2A, TRIM71, MYH10, IGF2BP1, NASP,
MCM4, SACK1D, IQGAP3, GPR176, PRKDC, TEAD4, MAD2L1, CENPE, RAN, USP44, CDC25C, SLC7A3, KIF20B, CDCA5, CSE1L, CBX2, NCAPG2, CKAP5, TPX2, SFRP1, CCNF, RRM1, SPAG5, SPDL1, ANLN,
NUSAP1, CKAP2L, XPO1, UGP2, TUBB, CHAF1A, NDC1, GTSE1, HMGB3, PIMREG, HSPD1, SMC2, CIT, PARPBP, NUP205, DNMT3B, FOXM1, CCT5, SKA3, PLK4, TMPO, TROAP, SSRP1, PBK, PHC1
